Phenotype: Neurofibroma
Species: Homo sapiens
Database: Human Phenotype Ontology gene annotations
Description: A benign peripheral nerve sheath tumor that generally appears as a soft, skin-colored papule or small subcutaneous nodule. Individuals with neurofibromatosis can have numerous neurofibromas.
Identifier: HP:0001067
Synonyms: Neurofibromata; Neurofibromatosis
Parent terms: is a Neoplasm of the skin; is a Fibroma; is a Neoplasm of the peripheral nervous system
Child terms with annotated genes: Multiple intestinal neurofibromatosis (1); Atypical neurofibromatosis (1); Plexiform neurofibroma (2); Neurofibroma by anatomical location (1)

Genes with this phenotype in their diseases (18):
- AKT1 (AKT serine/threonine kinase 1): Meningioma (ORPHA:2495, occasional)
- BAP1 (BRCA1 associated deubiquitinase 1): Meningioma (ORPHA:2495, occasional)
- KIT (KIT proto-oncogene, receptor tyrosine kinase): gastrointestinal stromal tumor (OMIM:606764)
- LRP1 (LDL receptor related protein 1): Atrophoderma vermiculata (ORPHA:79100, occasional)
- NF1 (neurofibromin 1): neurofibromatosis-Noonan syndrome (OMIM:601321, 9/22); neurofibromatosis type 1 (OMIM:162200, 297/457); spinal neurofibromatosis (OMIM:162210, 1/5); 1 more
- NF2 (NF2, moesin-ezrin-radixin like (MERLIN) tumor suppressor): Meningioma (ORPHA:2495, occasional); NF2-related schwannomatosis (OMIM:101000, 27/100)
- PDGFB (platelet derived growth factor subunit B): Meningioma (ORPHA:2495, occasional)
- PIK3CA (phosphatidylinositol-4,5-bisphosphate 3-kinase catalytic subunit alpha): Meningioma (ORPHA:2495, occasional)
- SDHB (succinate dehydrogenase complex iron sulfur subunit B): gastrointestinal stromal tumor (OMIM:606764)
- SDHC (succinate dehydrogenase complex subunit C): gastrointestinal stromal tumor (OMIM:606764)
- SMARCB1 (SWI/SNF related BAF chromatin remodeling complex subunit B1): Meningioma (ORPHA:2495, occasional)
- SMARCE1 (SWI/SNF related BAF chromatin remodeling complex subunit E1): Meningioma (ORPHA:2495, occasional)
- SMO (smoothened, frizzled class receptor): Meningioma (ORPHA:2495, occasional)
- SPRED1 (sprouty related EVH1 domain containing 1): Legius syndrome (ORPHA:137605)
- SPTBN1 (spectrin beta, non-erythrocytic 1): developmental delay, impaired speech, and behavioral abnormalities (OMIM:619475, 1/29)
- SUFU (SUFU negative regulator of hedgehog signaling): Meningioma (ORPHA:2495, occasional); basal cell nevus syndrome 2 (OMIM:620343, 1/2)
- TERT (telomerase reverse transcriptase): Meningioma (ORPHA:2495, occasional)
- TRAF7 (TNF receptor associated factor 7): Meningioma (ORPHA:2495, occasional)

Genes in whose patients this phenotype was looked for and not seen (1):
- SPRED1 : Legius syndrome (OMIM:611431, 0/18)

Further genes annotated to more specific terms (2):
ALK, MLH1
